Organism: Homo sapiens
Source: ChEA3 tissue library, heart
Content: genes co-expressed with the factor in samples of this tissue

Co-expressed genes (300):
LUZP1 ZNF597 RNF111 SLC25A44 AREL1 STAU1 CREB3L2 ZSWIM6 TGFBRAP1 TRAPPC10 MED1 CWC25 ECD LATS2 PIP5K1A DCAF1 PRDM15 NOL8 NUP98 DNAJC16 ZSCAN22 FARP2 HIVEP1 RHOA KCTD10
ETV3 TIMM10B PPRC1 BRAP ZFC3H1 SYNRG HIPK1 PARP11 PHF12 ZNF621 ATF6 ZNHIT6 GATAD2B PATL1 KLHL18 SNIP1 ATXN2 ARHGEF7 WIPF2 IPPK UTP25 PKP4 DUSP11 APPL2 MAK16
CLINT1 NCOA6 SEC24B GIT2 RFFL FAM193A LSG1 TMBIM6 CSRNP2 RIOK1 NSUN4 HGSNAT R3HDM1 FAM120B ZNF746 TLK2 SMYD4 ZNF592 THRAP3 DERL2 TBP USP42 BRPF3 ZBTB49 C12orf43
NUAK1 CSPP1 CEP104 MTMR2 USP7 EFCAB14 GOSR2 POLR1C SPRED2 EIF2B1 SNAP29 SEC23IP DDX55 ANKRD17 TMEM39A C2orf42 YTHDF1 SYNJ2 SEC16A RNF34 MTRR ZDHHC6 NKRF PHACTR4 MIDEAS
PTPN12 OGFOD1 GOLPH3 AGFG1 MSN ZNF35 RP11-288H12.3 USP4 ZNF236 AKAP8 MED17 RUFY2 UTP15 GON4L PRDM2 KLF7 ZNF7 NDEL1 PRDM4 DROSHA FKBP15 DDX47 HIVEP3 ACTR3 ZCCHC14
ATP6V0A2 AHCYL1 SPAG1 RFT1 ATXN7 EMSY ITSN1 DHDDS KLHL20 ALG8 ARHGEF10 PRPS1P2 ZC3H7A PHAF1 TUBGCP4 THOC5 TMEM131 RFX2 PSTK ZDHHC9 SERTAD2 MPHOSPH10 ZNF317 CDV3 TENT4A
RELCH USP36 TAF2 CASP2 EIF2S1 RPRD2 POM121C WDR20 FNDC3B CEP89 ANKRD11 UBE3C NIPA2 SYNJ1 RBBP5 HTT TLK1 CEMIP2 CRY1 GPR75 UBE4A POLR3B PHF20 EIF4G2 TERF2
NOM1 TRIT1 HSPBAP1 KANSL2 SEC24A SP1 CTNND1 BPNT2 YTHDC2 LATS1 WWTR1 RNF4 ANAPC7 DHX8 KMT5A PAXIP1 ZBTB21 GPATCH8 UTP14A HMGXB4 PARN PSMD6 RP11-155G14.5 SEC31A GOLGA1
RP5-864K19.6 GFOD2 NUB1 CNOT4 MAPK1IP1L MAT2A DRC2 CDC27 PRPF8 TRAF3 USP48 KLC1 CCDC6 MSANTD2 CAMKK2 SENP1 ELF1 PSMD5 TBC1D20 BAZ1B ZNF473 TYW1 SRPK2 SCAF4 TFG
OTULIN ANKHD1-EIF4EBP3 ZDHHC3 PRDM10 USP14 WDFY2 CTBS PSME3 TCTN1 AP2B1 CAPRIN2 HDAC8 POLR3C FMNL3 BAG5 DDX5 WAC NUP153 TENT2 NUP214 RNF41 SSR1 GORASP2 ARL13B RAD54L2
ZNF318 SLC24A1 DCTN5 C5orf22 MTOR DDX52 SENP2 URB2 STRADA MPV17 UBIAD1 FAM13B ZSCAN25 TULP3 TMEM184C IPO8 TNFAIP1 TAMM41 ARNT TRIM32 SLC4A1AP RFX7 TEP1 ETF1 CYFIP1
RIMOC1 POLR1B CDK8 NUP188 GIGYF2 AP3B1 NSUN2 PIK3C2B LARP1 DCAF10 PDZD8 AHCTF1 HSD17B12 DDX18 SETD2 GOLPH3L SLC25A32 RAB2B DPAGT1 SLFNL1 TSSK4 LETM2 KIN RMC1 DCLRE1C

Transcription factor: ETV6 (ETS variant transcription factor 6)
